LHX9 (LIM homeobox 9)
Homo sapiens, ChEA3 tissue library, urinary

Content: genes co-expressed with the factor in samples of this tissue

Co-expressed genes (300):
SIX6, KLK15, KLK3, SLC38A8, TRGC1, PVALB, HEPACAM2, ASCL4, LAMB4, GPRC6A, INSYN1, INPP5J, PSKH2, CFTR, PSG5, GALNT17, MUC20P1, AVPR1A, PSG9, FOXI1, OXGR1, PGGHG, DMRT2, RHCG, ODAD3,
CPLX1, MARCHF11, ERP27, AC005077.14, TLX2, OR13E1P, CKMT1A, CLNK, UBE2QL1, OR13J1, RTL9, KIT, CEND1, TMEM38A, ATP6V0D2, OR1N1, OR51A4, NKX6-1, CPXM2, SORCS2, CTD-2021A8.3, NRG3, SLC16A11, LL0XNC01-37G1.2, CPT1B,
PACRG, HCN2, PIP, HAGHL, MUC20, SYT17, KLK1, LHFPL7, LRRTM1, PLA2G4F, CTNNA2, MMP26, SRRM3, RP3-474G15.1, KLK2, SYT13, SLC26A7, RP11-748L13.2, LIN7A, RHBG, SYNGR3, RP11-380D15.2, ATP6AP2, OR51F5P, DUSP15,
ARL6, KRTAP5-3, MYRIP, ARAP1, SCIN, KLK4, STAP1, PRKCD, EBF2, WFDC2, ANKRD29, ATP2B2, CA2, STAC2, MAG, EEF1A1P11, CTB-31C7.3, C3orf18, OR1L8, RP11-299H22.3, CALHM4, MC3R, ENTPD2, CTD-2651B20.2, ATP6V0A4,
RP4-738P15.4, SNTB1, CEL, ENTREP1, NAT16, OTUD7A, PPM1L, MTATP6P24, ODAM, RCAN2, ST8SIA5, ATP6V1A, YBX2, EIF1P2, OR51G2, FAM13C, OR51S1, CRACR2B, PLA2G6, ZDHHC23, PHKA1, CKMT1B, TNIK, SLC49A3, COQ10A,
STIM1, SPTBN4, TMEM8B, PYGM, NALF2, PYY, LYNX1, POU2AF3, TBC1D14, OR51A8P, DNASE1, OR51T1, TP53INP2, VN1R53P, CHCHD10, ATP1A3, LL0XNC01-16G2.1, OR52Y1P, LHB, SHOC1, RP11-622J9.1, LONRF2P2, GOT2, TBC1D24, TMEM213,
RP11-404K5.2, TMBIM7P, FBXL16, SPMIP6, CLLU1-AS1, FNDC5, NDUFA6, B4GALNT3, ATP6V1G3, RP11-690G19.4, GAS2L1, CYP39A1, ABCA2, PDE4A, RP11-136I13.2, RP3-401D24.1, GOLGA2P3Y, SYT7, PLAGL2, IL17REL, CLCN1, PCNPP4, ZC2HC1A, LTK, OXCT1,
AC002984.2, VN1R90P, CHKB-CPT1B, CYCS, TBC1D1, SCG3, GRAMD4, RP11-566K19.5, AC119403.1, SGSM1, RNF152, COX5A, TTLL6, COL11A2, CA12, SALL4P7, SCNN1A, PCNX4, POU6F1, PFKM, TMOD1, GARIN5A, SCOCP1, FAM13A, TRGC2,
AMPD3, NRXN3, ATP6AP1, DIRAS1, KIF13B, SEZ6L2, TAS2R42, KNDC1, PLEKHB1, KCNN1, SYNGR1, TESMIN, IDH3A, AC092646.2, MPV17L2, TMEM143, ANO4, F7, HSD11B2, GRIN1, KLKP1, CTB-60B18.10, MAP2, GADD45G, CADPS,
GRPEL2P2, KIF21A, ATP13A5, PDE1C, CYP3A7-CYP3A51P, PPP2R5A, CTA-246H3.11, MAFA, ABHD3, SLC2A12, GSE1, MMP24, SYCP2, SNAI1P1, DBX1, RP1-215K18.4, PAK6, SLC27A1, SLC5A4, GCGR, EEPD1, FAM234B, HMGB3P2, LRRC14B, TMEM151A,
PXK, CTTNBP2, CTD-2021A8.2, GOLGA6L4, COX7B, ATP6V1B1, SLC25A4, NDRG4, RAB6C-AS1, STRCP1, RP11-373N24.2, CCDC78, NCR3LG1, TMEM106C, NNT, SDC2, KRT8P23, RP11-404P21.8, COX7A1, KCNQ1, RP11-143E21.1, BCL2L13, CORO7, SSC4D, NSUN7,
EIF3KP2, ULK3, GABRA6, COX6C, UGT8, ALG12, SPARCL1, TRIM75, RPEP6, DAB2IP, RP11-787D11.1, AC073465.1, RP11-59D5__B.3, TANGO2, FBXO44, FAM162A, RALGPS1, RORB, KCNMB2, CNNM4, KLHL34, VEGFB, GOLGA6L5P, BAIAP3, ABCG4
